Organism: Homo sapiens
Source: Harmonizome dataset Pathway Commons Protein-Protein Interactions
Set type: interacting protein
Association: protein-protein associations from low-throughput or high-throughput protein-protein interaction data
Measurement: association by data aggregation

Genes (1070):
A1CF, AAR2, AASDHPPT, ABCF1, ABL1, ABT1, ACAD11, ACLY, ACTB, ACTN1, ACTN3, ACTR1A, ACTR3, ADD1, ADD3, ADSL, AGO2, AGO3, AHCYL2, AHNAK, AIMP1, AIMP2, AKAP11, AKAP7, AKAP9,
ALDOA, ALKBH2, ALYREF, ANAPC10, ANAPC5, ANKFY1, ANKRD17, ANXA2, AP2A1, AP2B1, AP2M1, AP3B1, API5, AQR, ARCN1, ARHGEF2, ARL1, ARL8B, ARPC2, ARRB1, ASB2, ASCC2, ASCC3, ASF1A, ASF1B,
ASH2L, ASPH, ATAD3A, ATAD3B, ATG2A, ATG7, ATIC, ATP5F1C, ATP5F1D, ATP5PO, AUH, BACC1, BACH1, BCAS2, BCL7C, BCLAF1, BET1, BICD1, BRD8, BUD23, BYSL, C11orf58, C19orf53, C1orf35, C1QBP,
C9orf78, CAD, CALML3, CAMSAP3, CAPRIN1, CAVIN1, CCAR1, CCDC106, CCDC12, CCDC59, CCT3, CD2BP2, CDC16, CDC23, CDC42, CDC5L, CDK2, CELF1, CELF2, CENPV, CEP55, CFL1, CGN, CHAF1A, CHCHD1,
CHD3, CHD8, CHEK1, CHERP, CHM, CHTF18, CIRBP, CKAP4, CKAP5, CKB, CLASP1, CLASP2, CLCF1, CLNS1A, CMAS, CMSS1, CNBP, CNN1, CNN3, CNOT12, CNP, COA5, COBLL1, COL17A1, COL1A1,
COLGALT1, COPB2, COPG2, COPRS, COPS5, COX5B, CPSF1, CPSF2, CPSF6, CPSF7, CPT1A, CRNKL1, CRYBG1, CSDE1, CSE1L, CSNK1A1, CSNK2A1, CSNK2B, CSTF1, CSTF2, CSTF3, CTNNB1, CTNNBL1, CTNND1, CTPS1,
CTTN, CUL2, CUL3, CWC15, CWC27, CWF19L1, DAP3, DARS1, DAZAP1, DBR1, DBT, DCP1A, DCP1B, DDOST, DDX1, DDX17, DDX18, DDX21, DDX23, DDX24, DDX39A, DDX39B, DDX3X, DDX3Y, DDX41,
DDX42, DDX47, DDX5, DDX50, DDX54, DDX55, DDX56, DDX6, DECR1, DEPDC7, DES, DHX15, DHX16, DHX35, DHX38, DHX9, DIS3, DKC1, DLGAP4, DMWD, DNAH1, DNAJA1, DNAJA2, DNAJC9, DNTTIP1,
DPY30, DRG1, DTYMK, DUS3L, DYNLL2, E2F6, EAPP, ECD, EDC3, EDC4, EEF1A1, EEF1A2, EEF1E1, EFTUD2, EHHADH, EIF2AK2, EIF2S1, EIF2S2, EIF2S3, EIF3A, EIF3B, EIF3C, EIF3D, EIF3E, EIF3F,
EIF3G, EIF3H, EIF3I, EIF3K, EIF3L, EIF3M, EIF4B, EIF4E2, EIF4G1, EIF4H, ELAVL1, EMG1, EML4, EPB41, EPB41L1, EPB41L2, EPB41L3, EPB41L5, EPRS1, ERH, ERI1, ESF1, ESR1, ESR2, ESRP2,
ESS2, EWSR1, EXOSC4, EXOSC5, EXOSC6, FABP4, FAM120A, FANCA, FARSB, FASTKD2, FBL, FEN1, FGFBP1, FHOD1, FIP1L1, FIS1, FLG, FLNA, FLNB, FLNC, FLYWCH1, FMR1, FN1, FRG1, FTO,
FTSJ3, FUBP1, FUBP3, FUS, FXR1, G3BP1, G3BP2, GAR1, GATAD2A, GCN1, GEMIN5, GFAP, GFM1, GFM2, GIGYF1, GIPC1, GNB3, GNL2, GNL3, GNL3L, GNPAT, GOLGA3, GOLGA4, GPATCH4, GPHN,
GPKOW, GPN3, GRB7, GRSF1, GRWD1, GSN, GSPT1, GSTP1, GTF2B, GTF2E1, GTF2E2, GTF2I, GTF3C1, GTF3C4, GTF3C5, GTPBP1, GTPBP10, GTPBP4, GTSE1, GUF1, GYS1, H1-0, H1-10, H1-2, H1-3,
H1-4, H1-5, H3-3A, H4C6, HACD3, HADHA, HADHB, HARS1, HARS2, HCFC1, HCFC2, HDLBP, HEATR4, HEXIM1, HEXIM2, HEY1, HIKESHI, HKDC1, HMGB1, HMGB2, HMGB3, HMMR, HNF4A, HNRNPA0, HNRNPA1,
HNRNPA2B1, HNRNPA3, HNRNPAB, HNRNPC, HNRNPD, HNRNPDL, HNRNPF, HNRNPH1, HNRNPH2, HNRNPH3, HNRNPK, HNRNPL, HNRNPLL, HNRNPM, HNRNPR, HNRNPU, HNRNPUL2, HOXA9, HOXB9, HOXC8, HOXC9, HP1BP3, HPSE, HR, HSD17B4,
HSP90AA1, HSP90AB1, HSPA1B, HSPA6, HSPA8, HSPA9, HTATSF1, IARS1, IER3IP1, IFI16, IGF2BP1, IGF2BP2, IGF2BP3, IK, ILF2, ILF3, IMP3, INO80C, IPO5, IPO8, IQGAP1, ISY1, KANSL1, KARS1, KAT8,
KATNAL2, KCTD12, KDM5B, KHDRBS1, KHSRP, KIF2A, KLF16, KMT2A, KPNA1, KPNA2, KPNB1, KRI1, KRT31, KRT33B, KRT34, KRT81, KRT85, LAD1, LARP1, LARP1B, LARP4, LARP4B, LARP7, LARS1, LAS1L,
LDHA, LDHB, LENG1, LGALS7B, LIG3, LIN28B, LIN7C, LONP1, LRPPRC, LRRC1, LRRC15, LRRC47, LRRC59, LSG1, LSM1, LSM14A, LSM14B, LSM2, LSM3, LSM4, LSM6, LSM7, LUC7L, LUC7L2, LUC7L3,
LYAR, LYZ, MAP4, MAP4K4, MAP7D2, MAPK12, MAPKAP1, MARCKS, MARCKSL1, MARK2, MARS1, MATR3, MAZ, MCM3, MCM4, MCM5, MCRS1, MED1, MED12, MED13, MED14, MED16, MED17, MED23, MED24,
MED27, MED30, MED4, MED8, MEPCE, METTL1, METTL16, MGA, MGME1, MICU1, MIDEAS, MKI67, MOGS, MORF4L2, MPG, MPHOSPH10, MPO, MRM1, MRM3, MRPL11, MRPL15, MRPL22, MRPL40, MRPL41, MRPL44,
MRPL45, MRPL48, MRPL58, MRPL9, MRPS11, MRPS12, MRPS14, MRPS15, MRPS16, MRPS18B, MRPS18C, MRPS2, MRPS21, MRPS22, MRPS23, MRPS27, MRPS28, MRPS31, MRPS34, MRPS35, MRPS5, MRPS7, MRPS9, MSANTD4, MSH2,
MSH6, MSX1, MTA2, MTDH, MTOR, MTREX, MYBBP1A, MYH10, MYH2, MYH4, MYH9, MYL12A, MYL6, MYLK2, MYO1C, MYO3B, MZT2B, N4BP2L2, NAA38, NACA, NARS1, NARS2, NAT10, NBPF8, NCBP1,
NCDN, NCOA3, NCOR1, NEFM, NELFB, NFATC2IP, NME2, NMT1, NOA1, NOB1, NOC3L, NOC4L, NOLC1, NONO, NOP16, NOP53, NOP56, NOP9, NPLOC4, NRDC, NRIP1, NSUN2, NSUN4, NUCLEOLIN, NUDT21,
NUP155, NUP188, NUP205, NUP50, NUP93, NUSAP1, NXF1, OTUD4, PA2G4, PABPC1, PABPC1L, PABPC3, PABPC4, PABPC5, PABPN1, PARK7, PARP1, PAXBP1, PBRM1, PBXIP1, PCBP1, PCBP2, PDCD2L, PDCD6, PDCD7,
PDF, PECR, PEG10, PEG3, PELP1, PES1, PEX5, PFDN1, PFDN4, PFDN5, PFDN6, PGAM2, PGD, PHB2, PHF20, PHF5A, PIK3R4, PIN1, PIP4K2A, PKP3, PLEC, PLK1, PLOD3, PLRG1, PLS3,
PNN, PNO1, PNPLA6, POLD1, POLDIP3, POLR1A, POLR1C, POLR1G, POLR2A, POLR2B, POLR2C, POLR2D, POLR2E, POLR2G, POLR2H, POLR2I, POLR3A, POLR3C, POLRMT, POP1, POP4, POP5, PPIE, PPIG, PPIH,
PPIL1, PPM1G, PPP1CA, PPP1R10, PPP2R2C, PPP2R2D, PRC1, PRDX3, PRDX4, PREPL, PRKAR1A, PRKCI, PRKDC, PRKRA, PRMT1, PRMT5, PROSER2, PRP4K, PRPF19, PRPF3, PRPF4, PRPF6, PRPF8, PRPH, PRR5,
PRRC2A, PRRC2C, PSMD1, PSMD11, PSME3IP1, PSPC1, PTBP1, PTBP3, PTCD3, PUF60, PUS1, PUS7, QARS, QPCTL, RAB10, RAB1A, RAB23, RAB8B, RABAC1, RAC3, RACK1, RAD54L2, RAE1, RALY, RAMAC,
RAN, RANGAP1, RARS1, RARS2, RASAL3, RBBP5, RBFOX2, RBM10, RBM12, RBM14, RBM15, RBM19, RBM25, RBM26, RBM27, RBM3, RBM39, RBM4, RBM42, RBM43, RBM47, RBMX, RBMXL2, RCBTB1, RECQL,
RER1, RFC1, RFC4, RFC5, RICTOR, RMDN3, RMP64, RNF138, RNF2, RNF40, RNH1, RNMT, RNPC3, RPAP2, RPF2, RPL10, RPL11, RPL13AP3, RPL15, RPL17, RPL18, RPL18A, RPL19, RPL21, RPL22,
RPL22L1, RPL23, RPL23A, RPL24, RPL26, RPL26L1, RPL27, RPL27A, RPL29, RPL3, RPL30, RPL31, RPL32, RPL35, RPL35A, RPL36, RPL36A, RPL36AL, RPL37, RPL38, RPL3L, RPL5, RPL7, RPL7A, RPL8,
RPLP0, RPLP2, RPN1, RPP30, RPP38, RPRD1A, RPS10, RPS11, RPS12, RPS13, RPS14, RPS15, RPS15A, RPS16, RPS17, RPS18, RPS19BP1, RPS2, RPS21, RPS23, RPS24, RPS25, RPS26, RPS27, RPS27L,
RPS28, RPS29, RPS3, RPS3A, RPS4X, RPS4Y1, RPS4Y2, RPS6, RPS7, RPS8, RPS9, RPSA, RPUSD2, RRBP1, RRP12, RRP15, RRP8, RSL1D1, RSRC1, RTCA, RTCB, RTRAF, RUVBL1, RUVBL2, RXRB,
S100A10, SACK1D, SART1, SART3, SCN1A, SCRIB, SDAD1, SDE2, SEC16A, SEC24B, SEC31B, SELENBP1, SENP3, SEPTIN7, SEPTIN9, SERBP1, SERPINE1, SF3A1, SF3A2, SF3A3, SF3B1, SF3B2, SF3B3, SF3B4, SF3B5,
SFPQ, SGPL1, SHMT2, SIN3A, SIPA1L2, SKA3, SLC1A3, SLC25A3, SLC5A3, SLC7A6, SLIRP, SLX1B, SLX4, SMARCA5, SMARCB1, SMARCC1, SMARCC2, SMC1A, SMN2, SMTN, SMU1, SMURF1, SMURF2, SNAP29, SND1,
SNRNP200, SNRNP27, SNRNP35, SNRNP40, SNRNP70, SNRPA, SNRPA1, SNRPB, SNRPB2, SNRPC, SNRPD1, SNRPD2, SNRPD3, SNRPE, SNRPF, SNRPG, SNU13, SNW1, SNX3, SOX15, SPATS2L, SPIN1, SPRR1B, SPTAN1, SPTBN1,
SRBD1, SREK1, SRI, SRP14, SRP19, SRP9, SRPRB, SRRM2, SRRT, SRSF1, SRSF11, SRSF2, SRSF3, SRSF4, SRSF5, SRSF6, SRSF7, SRSF9, SSB, SSBP1, SSR1, SSRP1, STAU1, STK38, STRAP,
STRBP, STRN3, SUB1, SUN2, SUPT5H, SYF2, SYNCRIP, SYNE1, SYNGAP1, TAB1, TAF1, TAF10, TAF15, TAF4, TAF6, TAF7, TAF9, TARDBP, TARS2, TBC1D4, TBL2, TCOF1, TCP1, TDRD5, TERF2,
TEX10, TF, TFAM, TFB2M, TFCP2, TFDP1, TFIP11, TFPI, THOC2, THOC6, THRAP3, THUMPD1, TIA1, TIAL1, TIMM44, TJP1, TJP2, TK1, TMED10, TMEM109, TMEM214, TMPO, TNPO1, TNPO2, TNRC6B,
TNRC6C, TOE1, TOGARAM1, TOP1, TOPBP1, TOX4, TP53, TRA2B, TRIM21, TRIM24, TRIM25, TRIM28, TRIM29, TRIM33, TRIM56, TRIP11, TRMT10C, TRMT112, TRMT2A, TRMT6, TRMT61A, TSLIG2, TSLIG3A, TSLIG3B, TSLIG3C,
TSN, TSR2, TSSC4, TTC27, TTLL12, TUBA1A, TUBA1B, TUBA1C, TUBB, TUBB2A, TUBB4A, TUBB4B, TUFM, TUT1, TXN, TXNL4A, U2AF1, U2AF2, U2SURP, UBA5, UBA52, UBAP2L, UBC, UBE2O, UBL4A,
UBR5, UHRF1, UPF1, UPF2, USP10, USP15, USP39, USP4, USP7, VAT1, VBP1, VCP, VIM, VSIG8, WDR18, WDR41, WDR48, WDR5, WDR6, WDR62, WDR77, WWOX, XAB2, XPO1, XPO5,
XRCC5, XRCC6, XRN2, YBX1, YIPF1, YKT6, YTHDF2, YWHAQ, ZC3H15, ZC3H4, ZC3HAV1, ZCCHC3, ZCCHC8, ZFP91, ZMAT5, ZNF282, ZNF768, ZNF787, ZNHIT2, ZRANB2

Gene set: PRPF31
pre-mRNA processing factor 31. This gene encodes a component of the spliceosome complex and is one of several retinitis pigmentosa-causing genes. When the gene product is added to the spliceosome complex, activation occurs.[provided by RefSeq, Jan 2009] (NCBI Entrez Gene Database, 26121)
Link: http://www.ncbi.nlm.nih.gov/gene/26121
